protein deubiquitination involved in ubiquitin-dependent protein catabolic process
Caenorhabditis elegans, Gene Ontology annotations

The removal of one or more ubiquitin groups from a protein as part of a process of ubiquitin-dependent protein catabolism.

Identifier: GO:0071947
Parent terms: is a protein deubiquitination; part of ubiquitin-dependent protein catabolic process
Aspect: biological process
Evidence codes: IBA biological aspect of ancestor

Genes annotated directly (1):
- otub-2 (ubiquitinyl hydrolase 1): involved in, IBA
